Organism: Mus musculus
Source: miEAA, GO Annotations indirect mature

microRNAs (28):
- mmu-miR-1193-5p
- mmu-miR-124-3p
- mmu-miR-126a-3p
- mmu-miR-132-3p
- mmu-miR-15a-5p
- mmu-miR-181a-5p
- mmu-miR-1839-5p
- mmu-miR-1967
- mmu-miR-1b-5p
- mmu-miR-212-3p
- mmu-miR-298-5p
- mmu-miR-30e-5p
- mmu-miR-329-3p
- mmu-miR-338-5p
- mmu-miR-362-3p
- mmu-miR-379-5p
- mmu-miR-466b-3p
- mmu-miR-466c-3p
- mmu-miR-466f-3p
- mmu-miR-466i-3p
- mmu-miR-466m-3p
- mmu-miR-466o-3p
- mmu-miR-466p-3p
- mmu-miR-467f
- mmu-miR-582-5p
- mmu-miR-669f-3p
- mmu-miR-709
- mmu-miR-804

microRNA set: response to manganese ion (GO:0010042)
